# neurotransmitter-gated ion channel clustering

Organism: Homo sapiens
Source: Harmonizome dataset GO Biological Process Annotations
Set type: biological process
Association: gene-biological process associations from curated gene annotations
Measurement: association by literature curation

The receptor clustering process in which neurotransmitter-gated ion channels are localized to distinct domains in the cell membrane. (Gene Ontology, GO_0072578)

Genes (7):
APOE DLG4 GPHN LRRTM4 NLGN1 RELN SHANK3

Link: http://amigo.geneontology.org/amigo/term/GO:0072578
